Organism: Mus musculus
Source: Alliance of Genome Resources disease annotations
Evidence codes: IEA electronic annotation; TAS traceable author statement

Associated genes (11):
- Arx (aristaless related homeobox): implicated, TAS (Arx<tm1.1Ics>) PMID:29659809
- Atp6ap2 (ATPase, H+ transporting, lysosomal accessory protein 2): implicated via orthology, IEA based on ATP6AP2 (Dme)
- Cask (calcium/calmodulin dependent serine protein kinase): implicated via orthology, IEA based on CASK (Dme)
- Huwe1 (HECT, UBA and WWE domain containing 1): implicated via orthology, IEA based on eel-1 (Cel)
- Kdm7a (lysine (K)-specific demethylase 7A): implicated via orthology, IEA based on jmjd-1.2 (Cel)
- Nkap (NFKB activating protein): implicated via orthology, IEA based on NKAP (Hsa)
- Phf2 (PHD finger protein 2): implicated via orthology, IEA based on jmjd-1.2 (Cel)
- Phf8 (PHD finger protein 8): implicated via orthology, IEA based on jmjd-1.2 (Cel)
- Rab39b (RAB39B, member RAS oncogene family): implicated, TAS (Rab39b<em1Jfch>) PMID:32115408
- Taf1 (TATA-box binding protein associated factor 1): implicated via orthology, IEA based on TAF1 (Hsa)
- Zfx (zinc finger protein X-linked): implicated via orthology, IEA based on ZFX (Hsa)

Further genes annotated to more specific terms (66):
Aff2, Ap1s2, Arhgap10, Arhgap26, Arhgap42, Atrx, Clcn4, Cnksr2, Csnk1a1, Csnk1d, Csnk1e, Cul4b, Ddx3x, Eif2s3x, Eif2s3y, Fam50a, Fgd1, Fgd2, Fgd3, Fgd4, Fgd6, Glra2, Gm7324, Gria3, Hdac8,
Hnrnph2, Hs6st2, Hsd17b10, Igbp1, Iqsec2, Kdm5a, Kdm5b, Kdm5c, Kdm5d, Las1l, Mecp2, Med12, Msl3, Msl3l2, Nono, Ophn1, Phf6, Pitx2, Pola1, Pqbp1, Prps1, Prps1l3, Prpsap1, Prpsap2, Rbmx,
Rbmxl1, Rlim, Rpl10, Rpl10l, Slc9a6, Slc9a7, Sms, Stag2, Thoc2, Thoc2l, Ube2a, Upf3b, Usp9x, Wnk3, Zc4h2, Zdhhc9

Disease: syndromic X-linked intellectual disability
A syndromic intellectual disability characterized by an X-linked inheritance pattern.
Identifier: DOID:0060309
Synonyms: syndromic X-linked mental retardation
Parent terms: is a syndromic intellectual disability; is a X-Linked Intellectual Developmental Disorders
Child terms with annotated genes: Arts syndrome (5); Borjeson-Forssman-Lehmann syndrome (1); Armfield syndrome (1); Renpenning syndrome (1); syndromic X-linked intellectual disability Lubs type (1); syndromic X-linked intellectual disability 5 (1); MEHMO syndrome (2); syndromic X-linked intellectual disability Snyder type (1); Prieto syndrome (1); syndromic X-linked intellectual disability Hedera type (2); syndromic X-linked intellectual disability Najm type (6); syndromic X-linked intellectual disability Claes-Jensen type (4); syndromic X-linked intellectual disability type 10 (1); syndromic X-linked intellectual disability Turner type (1); syndromic X-linked intellectual disability Siderius type (1); Wilson-Turner syndrome (2); Wieacker-Wolff syndrome (1); corpus callosum agenesis-intellectual disability-coloboma-micrognathia syndrome (1); syndromic X-linked intellectual disability 34 (1); syndromic X-linked intellectual disability Nascimento type (1); syndromic X-linked intellectual disability 14 (1); syndromic X-linked intellectual disability Cabezas type (1); syndromic X-linked intellectual disability 94 (1); syndromic X-linked intellectual disability Raymond type (1); Christianson syndrome (1); syndromic X-linked intellectual disability Shashi type (3); X-linked intellectual disability-psychosis-macroorchidism syndrome (1); female-restricted Wieacker-Wolff syndrome (1); syndromic X-linked intellectual disability Pilorge type (1); syndromic X-linked intellectual developmental disorder Bain type (1); X-linked neurodevelopmental disorder with poor or absent speech and behavioral abnormalities (1); syndromic X-linked intellectual developmental disorder, Snijders Blok type (1); syndromic X-linked mental retardation 35 (1); syndromic X-linked mental retardation Hough type (1); Billuart-type X-linked syndromic intellectual developmental disorder (4); X-linked intellectual disability-hypotonic facies syndrome-1 (1); X-linked intellectual developmental disorder 109 (1); syndromic X-linked intellectual disorder Lujan-Fryns-type (1); X-linked mental retardation Gustavson type (3); Basilicata-Akhtar syndrome (2); Van Esch-O'Driscoll syndrome (1); Paganini-Miozzo syndrome (1); X-linked intellectual developmental disorder 108 (1); Mullegama-Klein-Martinez syndrome (1); female-restricted syndromic X-linked intellectual disability 99 (1); Tonne-Kalscheuer syndrome (1); X-linked intellectual disability-short stature-overweight syndrome (2); Raynaud-Claes syndrome (1); Partington syndrome (1); X-linked Aarskog syndrome (5)
